GO term: ganglioside catabolic process
Species: Caenorhabditis elegans
Database: Gene Ontology annotations
Description: The chemical reactions and pathways resulting in the breakdown of ganglioside, a ceramide oligosaccharide carrying, in addition to other sugar residues, one or more sialic residues.
Identifier: GO:0006689
Synonyms: ganglioside breakdown; ganglioside catabolism; ganglioside degradation
Parent terms: is a ganglioside metabolic process; is a glycosphingolipid catabolic process; is a ceramide catabolic process
Aspect: biological process
Evidence codes: IBA biological aspect of ancestor; IEA electronic annotation

Genes annotated directly (1):
- mlt-8 (uncharacterized protein): involved in, IEA; IBA
